Organism: Homo sapiens
Source: ChEA3 tissue library, osteoblast
Content: genes co-expressed with the factor in samples of this tissue

Co-expressed genes (300):
ZNF112, MFAP3, RBAK, ZNF45, ATRN, ZNF12, SEC24B, PLEKHA8, USP38, EDEM3, SCAF11, ZNF671, AMMECR1L, ZBTB11, TM9SF2, MTDH, SLC9A6, AFF4, RALGAPB, KMT5B, EXD2, RNF19A, GPBP1L1, MAN1A2, SETD2,
TRAPPC11, ZNF287, TM9SF3, ZNF597, UBR3, ZNF615, TNKS2, KIAA0232, DNAJB14, FHIP2A, ARID4B, ZNF260, FBXW11, ZNF304, SLC37A3, LATS1, ATP11B, EXOC8, ATAD1, KLHL20, CAMSAP2, CLCC1, FKTN, LPGAT1, COG3,
WDR26, KLHL9, PAFAH1B1, ARMCX5, KDM5B, CCNT2, SOS1, FSTL1, RC3H2, ZMYND11, ABHD13, PRKACB, ZNF449, MED23, FBXO30, DAAM1, ZNF41, WDR47, NCKAP1, MARCHF6, SCYL2, TMCC1, RNF103, AP1G1, MAP4K5,
ZNF879, RAB3GAP1, BMPR2, N4BP1, ZNF582, LRP6, NUFIP2, SPRED1, DPP8, YTHDF3, OTUD4, ZKSCAN8, ZDHHC17, SOS2, LMBR1, UTP14C, ZNF420, ZNF189, MIA3, TMEM117, TBCEL, ITGAV, GPATCH2L, LEMD3, CTTNBP2NL,
ANKRD13C, ZNF491, FNDC3B, KLHDC10, EVI5, BRD10, PUM1, HIPK1, TMEM168, GNAQ, TMEM167B, FEM1B, PTAR1, TMEM181, TASOR2, SEL1L, DDI2, SGMS2, NAP1L3, TMEM87A, RNF6, USP47, PDZD8, GSK3B, ZDHHC21,
SHOC2, AP4E1, ZNF354C, ZNF398, MAP9, RNF139, NEMF, BTBD7, PDPK1, FAM91A1, LCA5, NIPBL, SSH1, ZNF24, ZNF140, AKAP11, ZNF322, ZNF616, ZNF81, ZNF329, ZFP28, JKAMP, NF1, MON2, VCAN,
EDIL3, FBXO42, SENP6, RELCH, NAPEPLD, ZNF800, STX6, CMTM4, COG5, ATF6, BPTF, ZNF613, RAB3GAP2, DICER1, TRIM13, CMTR2, ZNF248, TMX3, HMG20A, DHX29, ITFG1, FARP2, RSF1, GPR107, MORC3,
MTMR9, TRAF6, ZXDB, SS18L1, MARCHF7, RAB6A, BRAF, MAPK1, ZMYM5, SLC39A6, TOR1B, OR2C3, DPY19L3, ZNF433, ELMOD2, TMED10, FAN1, ZNF614, DNAJC3, ARFIP1, ANKRD17, CASD1, ELMO2, ZNF154, HCFC2,
HYCC2, ZBTB5, PARG, UBE3A, SPTLC1, TMEM267, ZBTB40, XPNPEP1, ANO6, CDC50A, KIF1B, KBTBD7, ZNF18, RIC1, CAPN7, SYNJ1, RSPRY1, PHF20L1, HIVEP1, WWP1, ODR4, KLHL28, ZNF418, POGLUT1, ZBTB6,
EFR3A, TAF1, ZSCAN32, ANKRD50, PSEN1, ADAM9, ARHGAP35, PPP2R5E, RNF111, FBXO3, PPP1R15B, EOGT, PDIK1L, ZBTB33, ASB7, ZNF623, CPEB2, ZNF566, LUZP1, GCC1, UBXN4, ZFP37, PJA2, CCDC186, MED13,
ZNF607, ZNF565, ZKSCAN1, ZNF17, VEZT, SIKE1, DOP1A, RP11-113D6.10, MIER3, IDE, BBX, TTC13, IREB2, SS18, SECISBP2L, TAOK1, WBP1L, CASK, ZNF75D, ZNF146, PTPN21, ZNF14, PRDM2, RIMOC1, ZHX1,
BTRC, RIMKLB, CHST15, ATP6AP2, TRIM4, DTWD2, SMC5, ROR1, FBN1, INPP4A, ZNF25, STAM2, UBR2, NAA30, MYSM1, SEC24D, PCNX1, PGM3, ZNF181, FZD6, AGL, VCL, ZNF548, ARB2A, GPX8

Transcription factor: ZNF134 (zinc finger protein 134)
